Organism: Xenopus laevis
Source: Alliance of Genome Resources disease annotations
Evidence codes: IEA electronic annotation

Associated genes (2):
- cep41.S (centrosomal protein 41kDa S homeolog): implicated via orthology, IEA based on CEP41 (Hsa)
- cep41.L (centrosomal protein 41kDa L homeolog): implicated via orthology, IEA based on CEP41 (Hsa)

Disease: Joubert syndrome 15
A Joubert syndrome characterized by ataxia, hypotonia, delayed psychomotor development, and variable mental retardation that has material basis in homozygous mutation in the CEP41 gene on chromosome 7q32.
Identifier: DOID:0110984
Synonyms: JBTS15
Parent terms: is a Joubert syndrome; is a digenic disease; is a intellectual disability
